Organism: Homo sapiens
Source: Harmonizome dataset InterPro Predicted Protein Domain Annotations
Set type: protein domain
Association: protein-protein domain associations by sequence similarity to domain signatures
Measurement: association by computational motif search

Genes (25):
ODF1, HSPB8, NUDCD3, HSPB7, HSPB9, HSPB2, ITGB1BP2, HSPB3, HACD3, PTGES3, CHORDC1, CRYAB, NUDCD1, NUDC, NUDCD2, DNAAF4, HSPB1, LOC102724652, USP19, HSPB6, CACYBP, CYB5R4, SHQ1, PTGES3L, SUGT1

Gene list: HSP20-like chaperone
Link: https://www.ebi.ac.uk/interpro/entry/IPR008978
